Organism: Homo sapiens
Source: Harmonizome dataset GeneSigDB Published Gene Signatures
Set type: PubMedID
Association: gene-PubMedID associations by PubMedID of publication reporting gene signature
Measurement: association by data aggregation

Genes (139):
ABCA12, ABLIM1, ALDH1A3, ALOX15B, ANK3, ANXA3, ANXA8, ANXA8L1, AP1M2, ARHGAP25, ARHGAP8, ARTN, BDKRB2, BIK, CA2, CA9, CAMK2B, CCND2, CDC50B, CDH1, CDH3, CDS1, CELSR2, CKMT1A, CKMT1B,
CLDN1, COL17A1, CORO1A, CST6, CTSV, CXADR, CYP27B1, CYP4F11, DSC2, DSG3, DST, E2F5, ELMO3, EPB41L4B, EPHA1, EXPH5, F11R, FAT2, FGFBP1, FGFR2, FGFR3, FST, FZD3, GJB3, GLS2,
GNAL, GRHL2, HBEGF, HOOK1, IFI30, IGFBP2, IL18, IL1B, IL1RN, IL4R, IRF6, IRX4, ITGB4, JAG2, JUP, KCNK1, KIAA0040, KLK10, KLK5, KLK7, KLK8, KRT14, KRT15, KRT16, KRT17,
KRT18, KRT5, KRT6B, LAD1, LGALS7, LRRC1, LSR, MST1R, MYO1D, MYO5C, NDRG1, NEFM, NMU, NUP62CL, P3H2, PERP, PI3, PLS1, POLR3G, PRKCH, PRRG4, PRSS8, PTPN3, RAB25, RHBDF2,
RHOD, RLN2, RNF128, RPS6KA1, RTEL1, S100A14, S100A7, S100A8, SAA1, SERPINB1, SERPINB2, SH2D3A, SLC2A9, SLC6A10P, SLC6A8, SLPI, SMPDL3B, SNCA, SNX10, SPINT2, SPRR1A, SPRR1B, ST14, STAC, STAP2,
SYK, THBD, TMEM40, TMPRSS11E, TMPRSS4, TNFRSF6B, TRIM29, TSPAN1, UCHL1, VSNL1, WWC1, XDH, ZBED2, ZNF165

Set: 20713713-TableS1a
Study: PMID:20713713
Link: http://genesigdb.org/genesigdb/signaturedetail.jsp?signatureId=20713713-TableS1a
